Organism: Homo sapiens
Source: Probes & Drugs

Targets (5):
- ALDH1A1 (aldehyde dehydrogenase 1 family member A1): biochemical pActivity 4.9
- GAA (alpha glucosidase): biochemical pActivity 4.3
- HPGD (15-hydroxyprostaglandin dehydrogenase): biochemical pActivity 4.8
- HSD17B10 (hydroxysteroid 17-beta dehydrogenase 10): biochemical pActivity 4.6
- KDM4E (lysine demethylase 4E): biochemical pActivity 4.5

Compound: PD226797
